Organism: Homo sapiens
Source: Harmonizome dataset Phosphosite Textmining Biological Term Annotations
Set type: biological term
Association: protein-biological term associations by occurrence of biological term in abstracts of publications describing phosphosite on protein
Measurement: association by text-mining

Genes (60):
AKT1, AKT2, AKT3, BAD, CAMK2A, CDK1, CDKN1B, CHEK1, CHEK2, CREB1, EEF2, EIF4EBP1, EIF4G1, ESR1, EZR, FLNC, FOXO1, FOXO3, GSK3A, GSK3B, GYS1, IGF1R, INSR, IRF3, IRS1,
IRS2, JUN, MAPK1, MAPK14, MAPK3, MAPK8, MAPKAPK2, MAPT, MDM2, MTOR, NDRG1, NFKBIA, NOS3, PAK1, PDPK1, PPP1R12A, PPP1R14B, PPP2R5B, PRKAA1, PRKCA, PRKCD, PRKCQ, PRKCZ, PTEN, PTK2,
RPS6, RPS6KB1, RPS6KB2, SGK1, SRC, STK11, TBC1D4, TP53, TRIM28, TSC2

Set: ser473
